microRNA set: DDX10
Species: Homo sapiens
Database: miEAA, miRTarBase mature

microRNAs (5):
- hsa-miR-34a-5p
- hsa-let-7b-5p
- hsa-miR-98-5p
- hsa-miR-155-5p
- hsa-miR-30a-5p
